Organism: Homo sapiens
Source: ChEA3, Enrichr query co-occurrence library
Content: the 300 genes that most often appear with the factor in gene lists submitted for enrichment analysis

Co-occurring genes (299):
LCOR, NCOA3, EGR1, CHD9, JMJD1C, PHIP, COLEC11, HNRNPU, HOOK2, BAZ2B, ANKRD12, ZNF292, TIA1, PXDN, CTDSP2, PNISR, INSL6, SCAF11, PDPK1, BCLAF1, ATM, CCNT2, DST, OSBPL8, EEA1,
CHD6, CASP8AP2, SLC38A2, ZMYM2, ATRX, N4BP2L2, PIK3R1, BRWD1, STAG2, SMCHD1, DENND1B, NKTR, CHD1, BHLHE40, DDIT4, BPTF, RESF1, ZFYVE16, ERBIN, VPS13A, ZNF644, AURKB, CDK6, ARID4B, PRP4K,
MGAM, N4BP2, SLF2, ZNF91, MIS18BP1, XPO1, POLR1B, ZNF638, ATP2B4, PKN2, HOOK1, EDEM3, ZZZ3, LUC7L3, PTAR1, ARID4A, NEK7, TTC14, DMTF1, ROCK2, KLHL24, KMT2C, RICTOR, LPP, BTAF1,
PPIP5K2, MYSM1, ATOSA, WNK1, OXR1, VPS13C, XRN1, NIPBL, BLTP1, SENP6, ZNF148, BCL11A, RAB11FIP2, SP3, PCF11, REV3L, CELSR1, KIF20B, CREB1, QSER1, PRKCSH, PTBP2, ZMYM1, SMARCAD1, ARID2,
MBNL1, TRIM33, SREK1, WSB1, LYST, LRIG1, MDM4, BBX, SENP7, BBS10, MBD1, SOS1, MCM2, CEP290, LTN1, RFX7, ZBTB41, FOS, ZNF33B, MKI67, PPP1R12A, SMC3, DMXL1, SGK1, WASHC4,
DENND4C, MTF2, SLC38A1, HHAT, RB1CC1, SYTL2, NFIA, SRSF10, BAZ1A, FYN, PCMTD1, MED13, DUSP5, PIGU, TRMT13, PKN1, TAOK1, ZBTB20, FNBP1L, PRNP, NLRP6, RASA1, FOXN2, BMPR2, SMC2,
CADPS2, MALAT1, PLPPR3, SRSF11, ARRDC3, TNRC6B, CEP350, AGL, RSF1, MIB1, ZNF33A, SERPINB8, MLF2, ARHGAP5, ARHGAP12, CCDC88A, GNPDA1, G2E3, CCDC14, PHF3, ETNK1, PIK3C2A, CLK4, DDX17, KMT2A,
SYNE2, SACS, SMC4, ATAD2B, PIKFYVE, THOC2, ARID5B, RO60, CENPF, PDE4DIP, SLC39A10, JUN, CREBZF, ZNF280D, TASOR, IFT80, FAR1, PTPN18, KIF5B, RFX3, ADD3, USP1, PHLDA1, ZFC3H1, PHF20L1,
ZMYND8, CDK1, PTEN, NFIB, SLC4A7, NRIP1, ANXA1, CEP135, IGF2BP3, ZNF260, NEK1, DMXL2, AKAP11, PDS5B, MKLN1, HOOK3, NFAT5, RAPGEF6, KLF6, MBNL2, ACAP2, TCF7L2, ZNF678, CXCR4, PGAP1,
TET2, BRCA2, NAV2, SMG1, NEMF, UBR5, EFNA2, ABCA1, FAM76B, DICER1, INTS6, FNDC3A, DCP2, ZBTB44, TRIP11, ZNF451, ZNF281, ZNF493, USP34, ZRANB2, AKAP9, UBA6, OGT, GCC2, GATD3,
LNPEP, SMC5, OGA, ZNF302, CREBRF, LCORL, KNTC1, MBTD1, RBM25, FRYL, PNN, MAN2A1, STAT1, TPR, ATF7IP, RORA, TRPS1, MATR3, VPS13B, DDR2, AHCTF1, DPY19L4, USP47, IL6ST, FEM1C,
KHDC4, ZNF107, BTG2, ASPM, CENPCP1, APC, CCP110, TP53INP1, UBXN4, KNL1, ELF2, TRIM2, PRKACB, TRAF3, MAP3K1, RNPC3, KRCC1, NF1, ZNF184, NR3C1, AHNAK, IVNS1ABP, SETX, FNDC3B

Transcription factor: ZNF518A (zinc finger protein 518A)
